GO term: cleavage furrow formation
Species: Macaca mulatta
Database: Gene Ontology annotations
Description: Generation of the cleavage furrow, a shallow groove in the cell surface near the old metaphase plate that marks the site of cytokinesis. This process includes the recruitment and localized activation of signals such as RhoA at the site of the future furrow to ensure that furrowing initiates at the correct site in the cell.
Identifier: GO:0036089
Parent terms: is a cytokinetic process; is a plasma membrane invagination; part of cytoskeleton-dependent cytokinesis
Child terms with annotated genes: mitotic cleavage furrow formation (2)
Aspect: biological process
Evidence codes: IBA biological aspect of ancestor; IEA electronic annotation

Genes annotated directly (7):
- SPIRE1 (spire type actin nucleation factor 1): involved in, IBA
- SNX9 (sorting nexin 9): involved in, IBA; IEA
- RHOA (ras homolog family member A): involved in, IEA
- SNX33 (sorting nexin 33): involved in, IBA; IEA
- AURKB (aurora kinase B): involved in, IEA
- SPIRE2 (spire type actin nucleation factor 2): involved in, IBA; IEA
- SNX18 (sorting nexin 18): involved in, IEA; IBA

Further genes annotated to more specific terms (1):
PLK1
